Relations of Homo sapiens RFK in curated interaction databases, through Pathway Commons

RFK interacts with ALDH7A1 (BioGRID) [PMID 35831314]; BROX (BioGRID) [PMID 35831314]; CLPP (BioGRID) [PMID 32628020]; CMBL (BioGRID) [PMID 35831314]; CNTLN (BioGRID) [PMID 32296183]; CREBBP (BioGRID) [PMID 32238831]; CYBA (IntAct/DIP/BioGRID) [PMID 19641494]; CYBB (DIP) [PMID 19641494]; DNAJB9 (IntAct/BioGRID/HPRD) [PMID 16169070]; FABP5 (BioGRID) [PMID 35831314]; GOT1 (BioGRID) [PMID 26344197]; GOT2 (BioGRID) [PMID 35831314]; GPI (BioGRID) [PMID 35831314]; GRHPR (BioGRID) [PMID 26344197]; IL1RN (BioGRID) [PMID 33961781]; LACTB2 (BioGRID) [PMID 35831314]; MEMO1 (BioGRID) [PMID 26344197]; NOX1 (DIP) [PMID 19641494]; NUDT19 (BioGRID) [PMID 35831314]; PEBP1 (BioGRID) [PMID 26344197]; PPIL1 (BioGRID) [PMID 35831314]; RAB1A (IntAct/BioGRID/HPRD) [PMID 16169070]; RAC1 (DIP) [PMID 19641494]; SEC14L2 (BioGRID) [PMID 35831314]; TNFRSF1A (IntAct/DIP/BioGRID) [PMID 19641494].
RFK interacts with TRADD (DIP/BioGRID) [PMID 19641494]; UFM1 (BioGRID) [PMID 26344197]; YKT6 (BioGRID) [PMID 26344197].